Gene list: Leukemia T-cell chronic
Species: Homo sapiens
Database: Enrichr library Rare Diseases GeneRIF ARCHS4 Predictions
Set type: genes associated with a disease
Resource: https://www.ncbi.nlm.nih.gov/gene/about-generif

Genes (200):
CSK, GRK6, TMC8, HLA-B, SUN2, IRF1, LIMD2, AKNA, CD53, FGR, MPEG1, DOCK2, PARVG, HLA-C, RPS6KA1, ALOX5, CARD11, AP5B1, NOD2, WAS, SBNO2, DHX58, TMC6, RASAL3, PTAFR,
NCF1B, MGAT1, PARP10, ARAP1, STAT6, IRF5, IKZF1, MYO1G, ARHGAP45, HCLS1, CCDC88B, TNIP1, BCL3, LGALS9, MX2, FERMT3, SP140, MAP4K1, LILRB1, SELPLG, HCK, THEMIS2, ITGAX, PSTPIP1, PRKCD,
APBB1IP, ARHGAP25, TLR8, EHBP1L1, DOK3, PARP14, CD37, NBEAL2, KLF13, VASP, PTPRC, NCKAP1L, RUNX3, WIPF1, ITGAL, SLC15A3, FMNL1, ADCY7, CFP, TAGAP, LILRA6, VAV1, RELB, EFHD2, NFAM1,
LSP1, TYK2, SIGLEC9, SIPA1, PPM1M, ARHGEF1, LILRB2, FNBP1, DOCK8, IL16, TNFRSF14, IRF9, CYTH4, HLA-A, LCP1, ADA2, CD48, SPI1, CTSS, LAPTM5, LILRB3, ARRB2, TBC1D10C, CORO1A, STXBP2,
NCF1, OAS2, LRRC25, RASGRP2, MYO9B, CSF2RB, ADAM8, STX11, ICAM3, VSIR, APOBR, DENND1C, NFKB2, BTN3A1, ELF4, RAPGEF1, PPP1R18, ISG20, PIK3R5, GMIP, ARHGAP4, TEP1, LCP2, PLCB2, TRIM22,
TLR2, PSD4, LYN, CDC42SE1, SP110, FGD3, PLEKHO1, SH3BP1, HLA-E, OSCAR, NCF4, PTK2B, STAT5A, ADGRE2, AOAH, NCF1C, MAN2B1, STK10, LITAF, DPEP2, BTN3A3, IL17RA, RASSF5, TRIM25, ARHGAP27,
PILRA, TNFRSF1B, GBP2, ETS1, IL4R, NCF2, PIK3AP1, CYBA, UNC93B1, JAK3, DEF6, NLRC5, PLEKHO2, FGD2, ARHGAP9, TFEB, STK4, RIN3, MYD88, TAP1, IL10RA, TYMP, RNF19B, RAC2, PTPN6,
EHD1, TCIRG1, ADGRE5, CCR1, PIK3CD, CD4, NFKB1, TRAF1, GRK2, EVI2B, HLA-DRB1, SASH3, GPSM3, CYTH1, IRF7, MOB3A, RHOG, TGFB1, GNAI2, NADK, SMAP2, ARHGAP30, RELT, MYO1F, TNFAIP8
